Peritonitis
Homo sapiens, Enrichr library DisGeNET

Set type: genes associated with a disease
Resource: https://www.disgenet.org

Genes (127):
- MT-CO2 (mitochondrially encoded cytochrome c oxidase II)
- FASLG (Fas ligand)
- CASP12 (caspase 12 (gene/pseudogene))
- PRL (prolactin)
- FOS (Fos proto-oncogene, AP-1 transcription factor subunit)
- TNFRSF12A (TNF receptor superfamily member 12A)
- MERTK (MER proto-oncogene, tyrosine kinase)
- CD48 (CD48 molecule)
- ITGB2 (integrin subunit beta 2)
- LTB (lymphotoxin beta)
- MBL2 (mannose binding lectin 2)
- CFB (complement factor B)
- OPTN (optineurin)
- GNE (glucosamine (UDP-N-acetyl)-2-epimerase/N-acetylmannosamine kinase)
- BIRC2 (baculoviral IAP repeat containing 2)
- TP53 (tumor protein p53)
- APOE (apolipoprotein E)
- VCAM1 (vascular cell adhesion molecule 1)
- IFNG (interferon gamma)
- TNFSF12 (TNF superfamily member 12)
- IL10 (interleukin 10)
- TGFB1 (transforming growth factor beta 1)
- IL17A (interleukin 17A)
- SOCS3 (suppressor of cytokine signaling 3)
- NFKB1 (nuclear factor kappa B subunit 1)
- DUSP1 (dual specificity phosphatase 1)
- CSF1R (colony stimulating factor 1 receptor)
- TMEM67 (transmembrane protein 67)
- CEACAM5 (CEA cell adhesion molecule 5)
- S100A8 (S100 calcium binding protein A8)
- IL4 (interleukin 4)
- HIF1A (hypoxia inducible factor 1 subunit alpha)
- CD300A (CD300a molecule)
- SMPDL3B (sphingomyelin phosphodiesterase acid like 3B)
- CX3CR1 (C-X3-C motif chemokine receptor 1)
- MEFV (MEFV innate immunity regulator, pyrin)
- IL1B (interleukin 1 beta)
- HMGB1 (high mobility group box 1)
- TNF (tumor necrosis factor)
- ANGPT2 (angiopoietin 2)
- SETD2 (SET domain containing 2, histone lysine methyltransferase)
- HAMP (hepcidin antimicrobial peptide)
- CD14 (CD14 molecule)
- FPR2 (formyl peptide receptor 2)
- ABCC11 (ATP binding cassette subfamily C member 11)
- HLA-G (major histocompatibility complex, class I, G)
- GATA3 (GATA binding protein 3)
- ALPI (alkaline phosphatase, intestinal)
- TLR2 (toll like receptor 2)
- CDSN (corneodesmosin)
- NEO1 (neogenin 1)
- GSTK1 (glutathione S-transferase kappa 1)
- ITGAL (integrin subunit alpha L)
- SELL (selectin L)
- ABCC1 (ATP binding cassette subfamily C member 1 (ABCC1 blood group))
- LTBR (lymphotoxin beta receptor)
- SLCO6A1 (solute carrier organic anion transporter family member 6A1)
- CD163 (CD163 molecule)
- CXCL5 (C-X-C motif chemokine ligand 5)
- IAPP (islet amyloid polypeptide)
- GPSM3 (G protein signaling modulator 3)
- CSF3 (colony stimulating factor 3)
- GFER (growth factor, augmenter of liver regeneration)
- IL9 (interleukin 9)
- ITGAM (integrin subunit alpha M)
- OSMR (oncostatin M receptor)
- ICAM1 (intercellular adhesion molecule 1)
- WLS (Wnt ligand secretion mediator)
- WDTC1 (WD and tetratricopeptide repeats 1)
- SDC1 (syndecan 1)
- FAS (Fas cell surface death receptor)
- PTGS2 (prostaglandin-endoperoxide synthase 2)
- PANX1 (pannexin 1)
- TLR4 (toll like receptor 4)
- FCN2 (ficolin 2)
- MRC1 (mannose receptor C-type 1)
- IL6 (interleukin 6)
- CD68 (CD68 molecule)
- LTA4H (leukotriene A4 hydrolase)
- CCL5 (C-C motif chemokine ligand 5)
- MIR146A (microRNA 146a)
- CXCL1 (C-X-C motif chemokine ligand 1)
- CD47 (CD47 molecule)
- PRF1 (perforin 1)
- MIF (macrophage migration inhibitory factor)
- LDLR (low density lipoprotein receptor)
- MAGT1 (magnesium transporter 1)
- GSK3B (glycogen synthase kinase 3 beta)
- CCN2 (cellular communication network factor 2)
- RGMA (repulsive guidance molecule BMP co-receptor a)
- RIPK2 (receptor interacting serine/threonine kinase 2)
- TCFL5 (transcription factor like 5)
- IL18 (interleukin 18)
- CCL2 (C-C motif chemokine ligand 2)
- VEGFA (vascular endothelial growth factor A)
- IL5 (interleukin 5)
- AR (androgen receptor)
- SERPINE1 (serpin family E member 1)
- CARM1 (coactivator associated arginine methyltransferase 1)
- BCL2 (BCL2 apoptosis regulator)
- CASP1 (caspase 1)
- BRCA1 (BRCA1 DNA repair associated)
- PCSK9 (proprotein convertase subtilisin/kexin type 9)
- NTN1 (netrin 1)
- CXCL8 (C-X-C motif chemokine ligand 8)
- ABCC8 (ATP binding cassette subfamily C member 8)
- NLRP3 (NLR family pyrin domain containing 3)
- IL15 (interleukin 15)
- SARS1 (seryl-tRNA synthetase 1)
- SELE (selectin E)
- TNFSF12-TNFSF13 (TNFSF12-TNFSF13 readthrough)
- VPS51 (VPS51 subunit of GARP complex)
- BIRC3 (baculoviral IAP repeat containing 3)
- IL33 (interleukin 33)
- SLC9A6 (solute carrier family 9 member A6)
- LCN2 (lipocalin 2)
- OSM (oncostatin M)
- C5 (complement C5)
- MARCKSL1 (MARCKS like 1)
- THY1 (Thy-1 cell surface antigen)
- VTN (vitronectin)
- MIR21 (microRNA 21)
- TBX21 (T-box transcription factor 21)
- ERVW-1 (endogenous retrovirus group W member 1, envelope)
- PPARG (peroxisome proliferator activated receptor gamma)
- MYD88 (MYD88 innate immune signal transduction adaptor)
- GATA4 (GATA binding protein 4)
